Organism: Candida albicans SC5314
Source: Gene Ontology annotations
Aspect: biological process
Evidence codes: IBA biological aspect of ancestor

Genes annotated directly (1):
- APG7 (Apg7p): involved in, IBA

Further genes annotated to more specific terms (73):
- APC1 (anaphase promoting complex subunit 1)
- ATS1 (Ats1p)
- BUL1 (Bul1p)
- BUL4 (Bul4p)
- CAALFM_C100530CA (uncharacterized protein)
- CAALFM_C100540CA (uncharacterized protein)
- CAALFM_C107850CA (anaphase promoting complex subunit)
- CAALFM_C111160CA (ubiquitin-related modifier)
- CAALFM_C114170WA (E3 ubiquitin-protein ligase)
- CAALFM_C202520WA (uncharacterized protein)
- CAALFM_C206120CA (putative polyadenylation protein)
- CAALFM_C300520WA (NEDD8-conjugating protein)
- CAALFM_C302410CA (ubiquitin-protein ligase)
- CAALFM_C302770CA (uncharacterized protein)
- CAALFM_C304420WA (putative E3 ubiquitin-protein ligase)
- CAALFM_C304790WA (RBR-type E3 ubiquitin transferase)
- CAALFM_C304970CA (ubiquitin-ubiquitin ligase)
- CAALFM_C305680WA (E2 ubiquitin-conjugating protein)
- CAALFM_C306040WA (uncharacterized protein)
- CAALFM_C306800CA (NEDD8 ligase)
- CAALFM_C306810WA (anaphase promoting complex subunit 2)
- CAALFM_C307380WA (uncharacterized protein)
- CAALFM_C400500WA (ubiquitin-ubiquitin ligase)
- CAALFM_C401290WA (uncharacterized protein)
- CAALFM_C401560CA (ubiquitin-ubiquitin ligase)
- CAALFM_C402960WA (putative ubiquitin-protein ligase)
- CAALFM_C405220CA (anaphase promoting complex subunit 5)
- CAALFM_C405250WA (uncharacterized protein)
- CAALFM_C405340WA (anaphase promoting complex subunit)
- CAALFM_C500060CA (anaphase promoting complex subunit 4)
- CAALFM_C501590WA (uncharacterized protein)
- CAALFM_C600260WA (ubiquitin-conjugating protein)
- CAALFM_C600500CA (NEDD8-activating protein)
- CAALFM_C601350WA (E3 ubiquitin-protein ligase)
- CAALFM_C604280WA (E2 ubiquitin-conjugating protein)
- CAALFM_CR00370WA (cullin)
- CAALFM_CR01170WA (putative ubiquitin-protein ligase)
- CAALFM_CR02770CA (E1 ubiquitin-activating protein)
- CAALFM_CR08650CA (putative ubiquitin-protein ligase)
- CAALFM_CR09750CA (phosphatidylinositol-3-phosphate-binding ubiquitin-protein ligase)
- CAALFM_CR10610CA (anaphase promoting complex subunit 11)
- CDC23 (anaphase promoting complex subunit)
- CDC27 (anaphase promoting complex subunit)
- CDC34 (SCF E2 ubiquitin-protein ligase catalytic subunit)
- CDC53 (cullin)
- FGR3 (Fgr3p)
- HRT1 (SCF ubiquitin ligase complex subunit)
- MMS2
- MMS21 (SUMO ligase)
- NOT4 (CCR4-NOT core ubiquitin-protein ligase subunit)
- PEX12 (ubiquitin-protein ligase peroxin 12)
- PEX4 (E2 ubiquitin-protein ligase peroxin 4)
- PRP19
- RAD18 (E3 ubiquitin-protein ligase)
- RAD6 (E2 ubiquitin-conjugating protein)
- RTT101 (cullin)
- RUB1 (NEDD8 family protein)
- SIZ1 (SUMO ligase)
- SMT3 (SUMO family protein)
- TIP120 (Tip120p)
- TUP1 (chromatin-silencing transcriptional regulator)
- UBA1 (E1 ubiquitin-activating protein)
- UBA2 (E1 ubiquitin-activating protein)
- UBA4 (Uba4p)
- UBC13
- UBC15 (Ubc15p)
- UBC4 (E2 ubiquitin-conjugating protein)
- UBC7
- UBC8 (E2 ubiquitin-conjugating protein)
- UBC9
- UBI3 (ubiquitin-ribosomal 40S subunit protein S31 fusion protein)
- UBI4 (ubiquitin)
- UBR1 (E3 ubiquitin-protein ligase)

GO term: protein modification by small protein conjugation
A protein modification process in which one or more groups of a small protein, such as ubiquitin or a ubiquitin-like protein, are covalently attached to a target protein.
Identifier: GO:0032446
Parent terms: is a protein modification by small protein conjugation or removal
Child terms with annotated genes: protein ubiquitination (59); protein sumoylation (7); protein urmylation (2); protein neddylation (5)
